5'-3' DNA exonuclease activity
Candidozyma auris, Gene Ontology annotations

Catalysis of the sequential cleavage of mononucleotides from a free 5' terminus of a DNA molecule.

Identifier: GO:0035312
Synonyms: 5'-3' exodeoxyribonuclease activity
Parent terms: is a 5'-3' exonuclease activity; is a DNA exonuclease activity, producing 5'-phosphomonoesters
Child terms with annotated genes: single-stranded DNA 5'-3' DNA exonuclease activity (1); double-stranded DNA 5'-3' DNA exonuclease activity (2)
Aspect: molecular function
Evidence codes: IEA electronic annotation

Genes annotated directly (1):
- B9J08_002569: enables, IEA

Further genes annotated to more specific terms (1):
- B9J08_002051
